Organism: Homo sapiens
Source: ChEA3 tissue library, urinary
Content: genes co-expressed with the factor in samples of this tissue

Co-expressed genes (300):
NEUROD6, OR4E2, RP13-16H11.9, RP13-77O11.8, SSX15P, GRP, C1QL2, FRG2FP, AC073135.3, SPPL2C, KRT40, PRAC1, RP11-552J9.11, SLC18A3, KCNK18, RP11-552J9.9, PCDH8, NKX2-2, LOXHD1, GSC, ARX, ADGRA1, AMER2, OR4E1, TMEM114,
PAX7, VAX1, ADRA1D, ADARB2, UGT3A2, SPHKAP, STMN4, FRG2C, SOX1, CTC-327F10.1, SHISA7, TPTE2, NEU4, FFAR3, CYP26B1, TMEM215, TRMT9B, KRTAP4-11, DRD2, EGR4, MLC1, SSX19P, SERTM1, GSTM3P1, DKK2,
GOT1L1, STEAP1, ACTN2, SSX6P, RP13-34L8.7, JAKMIP2, RP11-728L1.1, ARPP21, ANKRD18DP, KRTAP10-6, PGLYRP2, AIFM1P1, RP11-552J9.12, CHAT, SHANK1, KRTAP21-1, SCN1A, KRTAP10-13P, CTB-16J4.1, BDP1, DLG2, REEP1, BRINP2, ISM2, NR0B1,
RP11-38O23.7, SYN1, LINGO1, RP11-344N17.12, RP11-552J9.1, GABRD, NSUN6, KRTAP10-8, RP11-159H10.1, KDSR, NKX6-1, PCDHB3, GPR142, AKAP7, KB-288A10.19, SSX8P, MYOM2, SLCO5A1, XG, MARK2P11, RP11-369K16.1, PCDHA3, IGHV3-71, KSR1, CTD-2197M16.1,
RP11-185O21.1, KMO, LIPI, GAL3ST2, PCDHB16, GPR42, PRKCB, HAP1, TRAV1-2, SCG2, TSPY20P, SYT4, ADGRG2, OR7E156P, NPW, VN1R96P, CCDC171, ALX4, PCDHA2, XAGE1B, STEAP2, RP11-157B13.13, RP11-157B13.3, TRAPPC2P7, TCERG1L,
SEPTIN5, XAGE1A, SSX9P, CHN2, PCSK2, ARC, LONRF1, RP11-552E4.3, TAFA5, ENPP1, NPY, CLVS2, PNMA3, AP4B1, ABRAXAS1, KRTAP4-12, RPL7AP64, CDH23, GDAP1, RP11-69M1.1, GRM2, WDR70, RP11-361A23.1, IGLV2-5, KRTAP10-7,
AGAP12P, CRHR1, MCF2, TSPAN8, SSX11P, SHTN1, SSX3, ADRB3, IGSF21, TSHZ3, CSPG5, KRTAP12-4, BTBD17, PUDPP2, LMO2, TOX2, SLC24A3, RTP5, RP11-344N17.15, NRN1, GFRA2, OLFM2, CLEC11A, STEAP3, RCN3,
KRTAP10-10, NDST4, MUPP, CALCB, TENT5A, AC073135.2, TSPEAR, MAPT, TRAV6, ITM2A, ARHGEF6, FAM238B, RPS3AP35, SEZ6L, PCDH17, RP11-949J7.8, FRMPD2B, CDRT15P5, IGLON5, GP1BB, LRRC4C, DAB1, ZNF276, DPF3, RIPOR3,
U82670.9, KRTAP10-5, LMLN, RP11-13A1.2, SLITRK1, SLC35F3, KRTAP12-2, NCKAP1L, STRCP1, CGREF1, WSB1, MTND2P20, SEC31B, TBC1D15, GYG2, DOC2GP, STARD13, PCDHGB2, JPH1, ANKRD26P3, CRISPLD1, PCDHA8, NPAS4, USP9YP2, TMPRSS9,
VDAC1P9, PCDHB4, GLG1, CARMIL3, GRM8, CACNA1B, SLC16A11, KRTAP4-8, PCDHGA12, TPTE2P1, OR7E104P, C22orf15, CCK, CCER2, ECE2, RCOR1, APBB3, KRTAP10-11, KCNAB3, ASGR1, CTC-523E23.10, FOXI3, NPY1R, HELQ, ADAMTS10,
BCL11B, KRTAP4-7, KRTAP10-12, OR2L5, KRTAP10-3, PHAX, USP32P1, FNBP1, OSGEP, GRIK3, DUX4L46, SNX3P1X, CH17-64J14.4, EVX2, CLEC4F, MMP17, TLE2, ZNF177, TMEM59L, TRAV3, HMCN1, ASIC2, SFTPA3P, DCX, POU3F2,
ZC3H13, FCGRT, RP11-5A19.5, CPB2, RNF212, ADRB1, FAM90A20, OR10G1P, RP11-82O2.2, CEACAM21, MACROH2A2, ARHGAP17, RP11-342F17.1, DLG4, TSPYL2, RNF141, UNC5A, ZIM2, KIRREL3, IGKV1D-33, ARTN, PLPP6, SSX2B, OR7A15P, ZNF25

Transcription factor: LMX1A (LIM homeobox transcription factor 1 alpha)
